Gene list: PMC3102637-1471-2105-12-99-S2.XLSX-11 Sigpathways In AA P 0 001-Unnamed 53 TEAD1
Species: Homo sapiens
Database: Enrichr library Rummagene transcription factors
Study: PMC3102637
Set type: gene sets mined from supplementary tables of open-access papers
Resource: https://rummagene.com/

Genes (10):
ADRB1, ATP2A3, GRB2, GRM5, KCNMB1, MAP2K1, PPP2R1A, PRKACA, RND1, SGCB
